GO term: fumarate transport
Species: Gallus gallus
Database: Gene Ontology annotations
Description: The directed movement of fumarate into, out of or within a cell, or between cells, by means of some agent such as a transporter or pore.
Identifier: GO:0015741
Parent terms: is a C4-dicarboxylate transport
Aspect: biological process
Evidence codes: IBA biological aspect of ancestor; IEA electronic annotation

Genes annotated directly (2):
- SLC13A5 (solute carrier family 13 member 5): involved in, IBA; IEA
- SLC13A2 (solute carrier family 13 member 2): involved in, IBA; IEA
